Cranial nerve compression
Homo sapiens, Human Phenotype Ontology gene annotations

Identifier: HP:0001293
Parent terms: is a Abnormal cranial nerve morphology
Child terms with annotated genes: Facial paralysis (11); Optic nerve compression (16); Optic atrophy from cranial nerve compression (4)

Genes with this phenotype in their diseases (31):
- VHL (von Hippel-Lindau tumor suppressor): Hereditary pheochromocytoma-paraganglioma (ORPHA:29072, occasional); Sporadic pheochromocytoma/secreting paraganglioma (ORPHA:276621, occasional)
- HNRNPA2B1 (heterogeneous nuclear ribonucleoprotein A2/B1): Inclusion body myopathy with Paget disease of bone and frontotemporal dementia (ORPHA:52430, occasional)
- TGFB1 (transforming growth factor beta 1): Camurati-Engelmann disease (OMIM:131300)
- LRP4 (LDL receptor related protein 4): sclerosteosis 2 (OMIM:614305, 1/2)
- PLEKHM1 (pleckstrin homology and RUN domain containing M1): Intermediate osteopetrosis (ORPHA:210110, very rare)
- RET (ret proto-oncogene): Hereditary pheochromocytoma-paraganglioma (ORPHA:29072, occasional); Sporadic pheochromocytoma/secreting paraganglioma (ORPHA:276621, occasional)
- DNMT3A (DNA methyltransferase 3 alpha): Sporadic pheochromocytoma/secreting paraganglioma (ORPHA:276621, occasional)
- CLCN7 (Cl-/H+ antiporter 7): Albers-Schönberg osteopetrosis (ORPHA:53, very rare); Intermediate osteopetrosis (ORPHA:210110, very rare)
- HNRNPA1 (heterogeneous nuclear ribonucleoprotein A1): Inclusion body myopathy with Paget disease of bone and frontotemporal dementia (ORPHA:52430, occasional)
- SDHC (succinate dehydrogenase complex subunit C): Hereditary pheochromocytoma-paraganglioma (ORPHA:29072, occasional)
- SDHB (succinate dehydrogenase complex iron sulfur subunit B): Hereditary pheochromocytoma-paraganglioma (ORPHA:29072, occasional); Sporadic pheochromocytoma/secreting paraganglioma (ORPHA:276621, occasional)
- VCP (valosin containing protein): Inclusion body myopathy with Paget disease of bone and frontotemporal dementia (ORPHA:52430, occasional)
- MEN1 (menin 1): Multiple endocrine neoplasia type 1 (ORPHA:652, occasional)
- SLC25A11 (solute carrier family 25 member 11): Hereditary pheochromocytoma-paraganglioma (ORPHA:29072, occasional)
- FH (fumarate hydratase): Hereditary pheochromocytoma-paraganglioma (ORPHA:29072, occasional)
- SDHA (succinate dehydrogenase complex flavoprotein subunit A): Hereditary pheochromocytoma-paraganglioma (ORPHA:29072, occasional)
- TMEM127 (transmembrane protein 127): Hereditary pheochromocytoma-paraganglioma (ORPHA:29072, occasional)
- SDHAF2 (succinate dehydrogenase complex assembly factor 2): Hereditary pheochromocytoma-paraganglioma (ORPHA:29072, occasional)
- CA2 (carbonic anhydrase 2): Osteopetrosis with renal tubular acidosis (ORPHA:2785, frequent)
- MDH2 (malate dehydrogenase 2): Hereditary pheochromocytoma-paraganglioma (ORPHA:29072, occasional)
- CDKN1B (cyclin dependent kinase inhibitor 1B): Multiple endocrine neoplasia type 1 (ORPHA:652, occasional)
- DKK1 (dickkopf Wnt signaling pathway inhibitor 1): Arnold-Chiari malformation type I (ORPHA:268882, frequent)
- KIF1B (kinesin family member 1B): Hereditary pheochromocytoma-paraganglioma (ORPHA:29072, occasional)
- CDKN2B (cyclin dependent kinase inhibitor 2B): Multiple endocrine neoplasia type 1 (ORPHA:652, occasional)
- DLST (dihydrolipoamide S-succinyltransferase): Hereditary pheochromocytoma-paraganglioma (ORPHA:29072, occasional)
- MAX (MYC associated transcriptional regulator X): Hereditary pheochromocytoma-paraganglioma (ORPHA:29072, occasional)
- SDHD (succinate dehydrogenase complex subunit D): Hereditary pheochromocytoma-paraganglioma (ORPHA:29072, occasional); Sporadic pheochromocytoma/secreting paraganglioma (ORPHA:276621, occasional)
- EPAS1 (endothelial PAS domain protein 1): Sporadic pheochromocytoma/secreting paraganglioma (ORPHA:276621, occasional)
- TCIRG1 (T cell immune regulator 1, ATPase H+ transporting V0 subunit a3): Intermediate osteopetrosis (ORPHA:210110, very rare)
- NF1 (neurofibromin 1): Hereditary pheochromocytoma-paraganglioma (ORPHA:29072, occasional)
- TNFSF11 (TNF superfamily member 11): autosomal recessive osteopetrosis 2 (OMIM:259710)

Further genes annotated to more specific terms (20):
- ATP1A2 (ATPase Na+/K+ transporting subunit alpha 2)
- ATRX (ATRX chromatin remodeler)
- BRAF (B-Raf proto-oncogene, serine/threonine kinase)
- CACNA1A (calcium voltage-gated channel subunit alpha1 A)
- CDH23 (cadherin related 23)
- COL4A1 (collagen type IV alpha 1 chain)
- MTRFR (mitochondrial translation release factor in rescue)
- NFU1 (NFU1 iron-sulfur cluster scaffold)
- NR3C1 (nuclear receptor subfamily 3 group C member 1)
- OSTM1 (osteoclastogenesis associated transmembrane protein 1)
- PRRT2 (proline rich transmembrane protein 2)
- SCN1A (sodium voltage-gated channel alpha subunit 1)
- SH3TC2 (SH3 domain and tetratricopeptide repeats 2)
- SNX10 (sorting nexin 10)
- SOST (sclerostin)
- TMEM53 (transmembrane protein 53)
- TNFRSF11A (TNF receptor superfamily member 11a)
- TP53 (tumor protein p53)
- USP48 (ubiquitin specific peptidase 48)
- USP8 (ubiquitin specific peptidase 8)
